# SNAPC5 (small nuclear RNA activating complex polypeptide 5)

Organism: Homo sapiens
Source: ChEA3 tissue library, ovary
Content: genes co-expressed with the factor in samples of this tissue

Co-expressed genes (300):
SRPK2P1 RP11-365D9.1 SPATA31D2P ZFRP1 CTD-2381F24.1 TMEM196 RP11-864G5.1 KRT18P51 CTD-2014N11.2 ZSWIM5P1 DPRXP3 VN1R76P OR4A41P RP11-395A23.1 OR7E89P GCSHP2 RP11-629B11.4 CEACAMP9 ARHGAP40 RP11-91J3.1 RPL7AP26 ZPBP2 RP11-665E10.5 OR5B3 RP11-1082I11.2
SKP1P3 TRAV1-1 RPL36AP43 RP11-760D2.13 EFCAB14P1 RP11-688H10.1 MKNK2P1 MFSD1P1 DNAJC8P1 ABC7-42418200C9.1 RP11-30P21.2 AC009963.5 RP11-64C12.3 OR4E2 OR7E159P KLHL10 CLDN18 MTND5P35 TRIM60P18 XPO6P1 PBX2P1 CTD-2158P22.1 MTCO2P11 RPL23AP25 ZNF177
AC004987.9 MED15P6 PIGUP1 OR7E116P UBE2V1P6 GAPDHP71 TMEM207 RP11-18M17.1 CDC27P1 OR6V1 AC105342.1 FTH1P22 FABP2 SEPTIN14P19 LINC00266-2P ANKK1 H2AZP4 OR14J1 RP11-23F23.3 KRT8P31 SPANXN1 ANKDD1B MTND1P28 WFDC11 MYT1
POLE BCAS2P2 DPH3P1 KCNK4 PMS2P4 IL17RE MTND5P6 RP11-428G5.7 ZNF831 CD33 RP11-69L16.6 DDX43P1 TRAV8-3 SHANK1 ZNF10 P2RY10 RP11-369K16.1 AE000660.4 TMX2-CTNND1 AC090602.2 ZNF75BP SH2D4A EIF4A2P5 RP13-401N8.3 RP11-503N18.5
AC005517.3 TMA16P2 SCLY RP11-486B10.4 VPS54 MRPS31 METTL14 ASCL3 EIF2B1 LRIT2 SYNPR RPL10AP1 KRTAP3-1 OR4A19P RP11-390K5.1 RP3-499B10.3 HNRNPA3P11 STOX1 FAR1P1 BTBD10P1 KRT19P2 AC093106.4 HNRNPA1P49 ARG2 ATP6V0A4
OR4K7P KRT37 GSTZ1 C3orf86P OR2A13P TPI1P2 RBP7 DHDDS RP11-382B18.3 FAM3A PLD4 OSTCP8 GTF2IRD2P1 ITM2BP1 PLA2G12AP1 URGCP DPH6 MED17 GFI1B AIF1L SLC9A8 AC019070.1 ACP7 AC136289.1 ZNF90P1
FPGT-TNNI3K RP11-309P22.1 CCL23 CLEC3A CTD-2313D3.1 GPR82 AC068044.1 CFAP91 ENSAP2 CASTOR3P FXYD7 RPL19P20 ZCWPW1 ARHGAP36 LRRC39 CLNK GOLGA6L17P SHISAL1 AC156455.2 RP11-146E13.5 NACA2 CD300LD AKIRIN2 RP11-345J4.3 YWHAEP7
MAP6D1 MTND5P7 TPRN RP4-791K14.2 RPN1 RP5-988G15.1 SP3P RP11-545A16.3 AC006014.8 NME6 CHRNA3 AC020983.5 RP11-12M9.3 CTD-2550O8.7 RP11-356O24.1 BRAP RP11-157J24.1 H2BC16P RPL9P3 TRPV4 TUBBP6 GTPBP8 EED ASS1P4 RPS4XP4
KRT19P3 AC017104.4 EIF4BP8 RP11-528A10.1 RP11-497J7.2 RP4-593M8.1 RP11-96L14.8 RP1-20N18.4 PSMC1P6 RP11-475I24.7 OR8A2P DNM1P30 IPPKP1 OR11Q1P SPMIP9 PES1P1 FHIT ABCD1P4 OR4K3 NEU2 RP11-349A22.2 AGAP13P GS1-388B5.4 RABEPKP1 CSMD2
FKBP4P7 MTCYBP11 RTEL1P1 AMZ2P1 ABC7-481722F1.1 OR5L1 AC011043.2 AC011841.1 RP11-402P6.9 RGS17 MTND3P2 AC079781.8 RP11-440I14.4 RP11-74E24.2 LMAN1L MTCO1P54 AC125238.3 ZNF280A RP11-529H20.3 ANKRD54P1 RP11-261C10.7 RCC2P5 KCNK16 RP4-614C10.5 RP11-298C3.2
RP11-434I12.5 RP11-167N4.5 OPN1MW OR6N1 DUX4L34 RP11-30M20.1 RP11-640N20.6 KCNG4 BP-2171C21.6 RBPMS2P1 ARL2BPP3 TPT1P12 RP3-425P12.4 MROH1 UBE2QL1 PPP1R26P4 BNIP3P20 ZNF224 AKAP10 RP11-3K24.1 RP11-686G8.1 SLC25A1P3 YBX1P4 IGSF21 RP11-347C12.3
AC090283.3 RP11-402L1.12 HSDL1 CEACAMP11 LARP1BP2 ERICH4 CACNG2 KLK2 RP11-109P14.2 RPL7P22 EBF2 GAPDHP62 RAB5B RP11-1166P10.6 TMEM255A YWHAQP5 TSGA10IP KRT18P16 HOXC8 PRPF6 CEP41 CTRB2 PABPC1P13 RP11-81A22.5 UNGP3
